Organism: Mus musculus
Source: Gene Ontology annotations
Aspect: biological process
Evidence codes: IMP mutant phenotype; ISO sequence orthology

Genes annotated directly (3):
- Bmp4 (bone morphogenetic protein 4): involved in, IMP PMID:17350185
- Ctnnb1 (catenin beta 1): acts upstream of or within, IMP (positively regulates epithelial tube branching involved in lung morphogenesis) PMID:18533146
- Pdgfra (platelet derived growth factor receptor, alpha polypeptide): involved in, ISO

GO term: positive regulation of branching involved in lung morphogenesis
Any process that increases the rate, frequency, or extent of the process in which a highly ordered sequence of patterning events generates the branched structures of the lung, consisting of reiterated combinations of bud outgrowth, elongation, and dichotomous subdivision of terminal units.
Identifier: GO:0061047
Parent terms: is a positive regulation of multicellular organismal process; is a regulation of branching involved in lung morphogenesis; is a positive regulation of morphogenesis of an epithelium
Regulates: positively regulates epithelial tube branching involved in lung morphogenesis
